microRNA set: TNNI3
Species: Homo sapiens
Database: miEAA, NPInter mature

microRNAs (3):
- hsa-miR-940
- hsa-miR-1909-3p
- hsa-miR-1207-3p
